Gene set: HGSNAT
Species: Homo sapiens
Database: Harmonizome dataset Pathway Commons Protein-Protein Interactions
Description: heparan-alpha-glucosaminide N-acetyltransferase. This gene encodes a lysosomal acetyltransferase, which is one of several enzymes involved in the lysosomal degradation of heparin sulfate. Mutations in this gene are associated with Sanfilippo syndrome C, one type of the lysosomal storage disease mucopolysaccaridosis III, which results from impaired degradation of heparan sulfate. [provided by RefSeq, Jan 2009] (NCBI Entrez Gene Database, 138050)
Link: http://www.ncbi.nlm.nih.gov/gene/138050
Set type: interacting protein
Association: protein-protein associations from low-throughput or high-throughput protein-protein interaction data
Measurement: association by data aggregation

Genes (44):
- ABCC4 (ATP binding cassette subfamily C member 4 (PEL blood group))
- ADGRL4 (adhesion G protein-coupled receptor L4)
- ATP1B3 (ATPase Na+/K+ transporting subunit beta 3)
- ATP6V0A2 (ATPase H+ transporting V0 subunit a2)
- BSG (basigin (Ok blood group))
- CD40 (CD40 molecule)
- CD47 (CD47 molecule)
- CD59 (CD59 molecule (CD59 blood group))
- CD63 (CD63 molecule)
- CLDND1 (claudin domain containing 1)
- EMP1 (epithelial membrane protein 1)
- EMP3 (epithelial membrane protein 3 (MAM blood group))
- FAP (fibroblast activation protein alpha)
- GLMP (glycosylated lysosomal membrane protein)
- ICAM2 (intercellular adhesion molecule 2)
- IL13RA2 (interleukin 13 receptor subunit alpha 2)
- LAMP1 (lysosome associated membrane protein 1)
- LAMP2 (lysosome associated membrane protein 2)
- LNPEP (leucyl and cystinyl aminopeptidase)
- MPZL1 (myelin protein zero like 1)
- MPZL2 (myelin protein zero like 2)
- NPC1 (NPC intracellular cholesterol transporter 1)
- NPTN (neuroplastin)
- PACC1 (proton activated chloride channel 1)
- PLPP2 (phospholipid phosphatase 2)
- PRNP (prion protein (Kanno blood group))
- PTPRJ (protein tyrosine phosphatase receptor type J)
- SCARB2 (scavenger receptor class B member 2)
- SLC11A2 (solute carrier family 11 member 2)
- SLC12A2 (solute carrier family 12 member 2)
- SLC15A4 (solute carrier family 15 member 4)
- SLC29A1 (solute carrier family 29 member 1 (Augustine blood group))
- SLC36A4 (solute carrier family 36 member 4)
- SLC3A2 (solute carrier family 3 member 2)
- SLC43A3 (solute carrier family 43 member 3)
- SLC46A1 (solute carrier family 46 member 1)
- SLC7A1 (solute carrier family 7 member 1)
- SLC9A7 (solute carrier family 9 member A7)
- SLCO3A1 (solute carrier organic anion transporter family member 3A1)
- SPPL2A (signal peptide peptidase like 2A)
- SYPL1 (synaptophysin like 1)
- TMEM181 (transmembrane protein 181)
- TMEM87A (transmembrane protein 87A)
- TSPAN3 (tetraspanin 3)
